Gene list: DILATED CARDIOMYOPATHY
Species: Homo sapiens
Database: Enrichr library GWAS Catalog 2025
Set type: genes mapped to variants associated with a trait
Resource: https://www.ebi.ac.uk/gwas

Genes (9):
BAG3, FHOD3, FLNC, LSM3, NMB, PKD1, SMARCB1, SVIL, ZBTB17
